PMC11141153__F6
Homo sapiens, Harmonizome dataset PFOCR Pathway Figure Associations 2024

AMPK signaling pathway depicted using KEGG in tissue lysate fractionThe levels of upregulation of the proteins observed in AMPK pathway are as follows: CAB39/MO25 log2 0 (Pathway Figure Optical Character Recognition, )

Study: PMC11141153
Link: https://pfocr.wikipathways.org/figures/PMC11141153__F6.html
Set type: pathway
Association: protein-pathway associations extracted from figures in published literature
Measurement: association by literature curation

Genes (15):
- TSC2 (TSC complex subunit 2)
- INSR (insulin receptor)
- IGF1 (insulin like growth factor 1)
- CAB39 (calcium binding protein 39)
- ADIPOQ (adiponectin, C1Q and collagen domain containing)
- F2 (coagulation factor II, thrombin)
- FAS (Fas cell surface death receptor)
- RHEB (Ras homolog, mTORC1 binding)
- MTOR (mechanistic target of rapamycin kinase)
- INS (insulin)
- PPP2R1B (protein phosphatase 2 scaffold subunit Abeta)
- PDK1 (pyruvate dehydrogenase kinase 1)
- PDK2 (pyruvate dehydrogenase kinase 2)
- CFTR (CF transmembrane conductance regulator)
- CD36 (CD36 molecule (CD36 blood group))
